# HCC202

Organism: Homo sapiens
Source: Harmonizome dataset CCLE Cell Line Gene Expression Profiles
Set type: cell line
Association: gene-cell line associations by differential expression of gene across cell lines
Measurement: gene expression by microarray

disease: primary ductal carcinoma (Cell Line Ontology, CLO_0003649)

High expression (705):
LMTK3, YIPF1, KDM5C, HSD17B10, FBXO24, PPP4C, SMC1A, IQSEC2, RIBC1, EOLA2, H2AC8, AP1B1, CDK16, TPRN, GGCT, ZSCAN31, MAPK3, MBTD1, CLN3, EME1, RNF208, CYP4Z2P, ZNF324B, XPNPEP3, SURF1,
LOC100506497, FAM120C, EPN3, CLDN3, IFT20, PRRG2, B3GALT4, PLEKHA8, DHRS13, GUCD1, NSRP1, PDK2, UBA1, EXOC7, TP53I13, SPDEF, NME1, TMEM203, LRRC59, STRA13, ZNF875, CHMP2A, ZNF416, FLOT2, TSR2,
TFIP11, SLC25A17, ZNF467, DYNLRB2, MESP2, PYDC1, SLC35B1, TRAF4, RABEP2, CALCOCO2, PIP, KASH5, ZNF446, SLC5A6, MUC15, CACNB3, VPS37C, ABHD15, ZDHHC16, ZNF8, XYLT2, TNFAIP1, VMA12, SLC25A44, DEGS1,
GMPR2, FAM222B, LAMTOR2, CRAT, ZBTB45, PHF12, GTF3C1, LOC100505666, TFAP2B, NEDD8, SLURP1, HID1, TAOK2, RUSC1, ABHD11, FBXL18, SPATA20, POLDIP2, PLA2G4C, LGALS8-AS1, PHF8, TMEM185A, CIAO1, CD2BP2, SPEF1,
CREB3L4, CCDC57, CYP4F8, DCXR, TMEM132A, KATNIP, OXLD1, ZNF3, ZNF607, H4C8, SGSM3, SDC1, ERAL1, MAFG-AS1, NVL, GAS2L1, MRPL27, RGL2, CALML5, AR, SRARP, MRPL24, ZNF615, UBE2Z, PRR14,
SH2B1, MPV17, SNF8, SLC26A11, ENDOV, TAOK1, ARHGEF26-AS1, MIF4GD, CISD3, ZNF688, TTC9, CDC42BPG, ZNF862, P2RX2, KMO, TRIL, CYB561, BCKDK, RNF40, COMMD5, NAT9, IL17RC, TSPYL2, LIPF, LAGE3,
CBY1, TRAPPC14, CDR2L, ZNF329, C1orf56, ZNF497, PPP1R35, SEC16A, GPS1, MRPL53, ACTL10, PIGS, F7, ZNF577, AGPAT3, ZNF570, GNL3L, SLC6A16, PDGFB, WDR83, ELMOD3, LINC01547, ZNF513, CCDC40, KCTD2,
C1orf115, ETNK2, NIT1, MESP1, SPAG5, ZNF865, LOC401052, LRRC75B, SOCS7, ANKRD40, LOC100507516, SRRD, ZNF573, SPECC1L, CPAMD8, PCGF2, ADPRHL1, RPS19BP1, CCDC121, TMEM187, CDK5, OSBPL5, IQCE, POM121L9P, MUC6,
DCD, POFUT2, PIP4K2B, ATAT1, KRABD3, SNAP47, LINC00467, LOC100131347, EPHB4, NSMCE1, ALDH3B2, MED19, FN3KRP, RSAD1, ZNF552, KLHDC9, IGSF5, SAP130, SYT12, ZNF444, LOC401068, PNMT, DCAF11, KCTD13, LOC100506358,
SCGB3A1, OR1A2, TEX261, PATJ, NYAP1, ZNF687, H2BC8, ZNF527, UNC119, CHRM1, MTM1, DHTKD1, CFAP119, TOB1, SIPA1L3, ZNF350, RFNG, HUWE1, PPFIA3, LOC100506557, ZNF415, SYNGR2, ZNF569, ZNF324, VPS37D,
FTSJ3, EFHD1, HEATR4, BTBD9, CBX4, ZNF34, TM7SF2, GTF3C2, EFNA3, WDR26, PXMP4, ZNF880, LRRC46, ZNF580, ZNF652, OAZ3, SAXO1, ERBB2, ABHD1, IFT22, RING1, C1orf122, SYNE4, ZNF837, MCMDC2,
CASKIN2, ALKBH6, LRTOMT, CCDC87, REEP6, TRAPPC12, HPX, TRPT1, CDIPT, TSTD1, YPEL3, TOX4, NINJ1, DAP3, ATP5MC1, AQP6, FGD5, NUFIP2, UBL4A, ALAD, KAT8, MFSD11, MMUT, DQX1, PRADC1,
GGPS1, TMEM63C, MIA3, PCDHA6, ZNF816, DUS1L, CDNF, HOXC12, SMUG1, SMC1B, NUPR1, VTCN1, ZNF32, TEAD2, SPTSSB, THEM6, ADAT1, SUSD2, H2BC7, MED1, BPIFA4P, MLLT6, LRWD1, WDR83OS, SDR39U1,
ZNF419, INO80E, ZNF418, DNASE2B, LRFN2, H3C8, IFT25, PRSS8, RNF148, UVRAG-DT, INHBB, SBK1, LOC100507599, ZBTB42, NANOS1, LOC440434, LRRC23, ALKBH4, TM9SF1, PARP2, PLXNA3, ZNF2, ZNF587B, PHYH, H2BC9,
CYP4B1, MAB21L4, DMRTC2, C1QB, NFATC2IP, ABCC3, MYRFL, DLG3, ZNF610, PSKH1, PEX19, CORO1B, ZNF45, ZNF571, RRP36, ADCY2, CXCL17, NLRP6, KRT2, TACO1, C5orf58, TSEN54, ZKSCAN1, VPS33A, PHKG2,
GUK1, DNAJC1, SYT7, MIEN1, CWC25, CA5B, LOC100505920, ESRP2, ANAPC11, ELOF1, MRPL45, CPT2, MIEF1, FAIM2, VPS16, H3C4, ZNF540, SEPHS2, RHPN1-AS1, VCF1, HOXB13, KIAA0319L, UFSP1, PLEKHA6, PIERCE1,
STARD3, TLE1, NDUFAF6, SYCE2, TMEM192, DPM2, BBS1, NHERF1, ANKRD30A, SUN2, CDK12, DCTN3, SNAPIN, TCF7L1, BET1L, WWP2, ZFP41, GPRC5C, GATA3, EHMT1, TRIM3, CFAP92, VPS45, TRIM11, MRPL41,
PRXL2A, PCAT6, LCNL1, PLB1, SH3BP5L, NCOA1, H2BC6, ZNF16, EPOP, LYNX1, SPOP, TMEM86A, TSPAN15, CEP41, OTOR, VMO1, STX4, DIO1, GRB7, H2BC12, SIRT4, ASB8, UBE2D4, PSMB3, VPS41,
NUDT1, ZNF250, PGAP3, LRP10, IRX5, PIGX, ZNF83, TRPV6, PLCH1, SELENOH, LOC100507201, CCDC142, PFN4, DPF1, ZER1, ZNF256, UMODL1, ABCC11, THTPA, PRKAG1, LOC100652972, ZNF843, ARHGEF37, SMARCD2, PCDHB2,
ANAPC2, HS6ST3, POMT1, SELENBP1, SLC66A3, FBXL20, LOC284294, RPS6KB2, ABCB9, TMPRSS2, CYBC1, ACOT6, TESK1, FAM8A1, BLVRA, TMEM127, PPP1R9B, TGFB3, WDR53, FBXO28, LIN28A, RNF39, SCYL3, TINCR, INPP5J,
CCDC106, FBXL19, C6orf47, TAFAZZIN, NRBP2, C11orf40, ZNF304, ZNF787, COG4, GRINA, MOSPD3, ZG16B, NIPSNAP1, ZNF7, SEMA4A, MRM2, CDYL2, MTMR1, PIWIL2, ADCK2, SMIM5, ZNF821, JTB, FBXW9, DALRD3,
CPD, PRLR, PYCR3, IQCF1, LOC100499489, EFNA1, ANKRD16, FAM3A, CNIH4, COMMD3, BRME1, FOXR2, CACFD1, PAGR1, TMEM134, S1PR3, VPS8, PPT1, PSENEN, CCDC125, MS4A14, MIR3936HG, IPO4, VCF2, GNMT,
TIGD3, TACR2, EIF2B4, KRT32, ATP6V0E2, DHRS1, UPB1, ZSCAN16, MEA1, ADAM15, TRHR, ZNF480, TMEM116, NCDN, ABCD1, CLEC4G, CARD14, SLC50A1, PIP4P1, SENP5, EIF2B1, ZNF252P, YIPF3, SUCLG1, SSNA1,
TRIM39, TP53TG1, PSME4, TRAPPC9, TRMT61B, ST7-AS1, SPNS1, PFKFB1, ASCC2, SLC16A14, RTN4RL2, MARCHF2, FOXP4, SAMD14, PEX13, SLC2A4RG, PIP4K2C, RUNDC3B, XIST, PEX11A, GRHL1, EFNA4, SNRPD3, DIABLO, GCC1,
CNTD1, COL9A2, ZCWPW1, ISG20L2, TMEM175, SRCIN1, HOXC13, LIN37, PIGM, C1orf35, DHX32, UBC, PTGDR, NDUFV3, RBP5, CBR3-AS1, TMEM63B, EIF2B5, BRINP3, SLC52A2, C17orf67, SLC38A12, ELF5, BRAT1, TTYH1,
CTF1, H2AC17, PAFAH2, RAD9A, PLIN1, DRC12, FAM220A, CES4A, ZNF768, DNAL4, ADPRS, VPS28, SYNGR1, TMEM219, CLASRP, NUDT16, H4C4, FAM149B1, PSEN2, SLC22A23, ENTREP3, CYB561A3, ANKRD13B, CAPN13, CCDC63,
METTL18, TRIM46, SLC39A1, ASCC3, NDOR1, GLI4, KIFC2, SIRT3, VPS52, ZNF213, SCAMP3, ARV1, TUFM, ARFIP2, FOXA1, BFSP1, FAM9C, PPP1R13B, ZNF485, U2AF1L4, PXMP2, CTNND2, LOC100507564, COPS6, H2BC5,
IDH2, LRFN3, SHARPIN, RHOB, VN1R1, ESRRA, FBXO15, TDRD5, RUBCN, GDI1, HACL2, ZFP30, CCDC149, FBXW4, S100A16, TRIM40, COMTD1, TINF2, ZNF524, FAM89B, PRPSAP1, CETN2, MS4A7, FAAP100, TTC36,
SLC25A29, MB, RAC3, CCDC160, PGC

Low expression (292):
RNASEH2C, RPL36, MBIP, HBS1L, DHX35, GALNT2, DEXI, EEF1A1, CMTM6, PTP4A1, FASTKD2, ELP3, IFNAR2, ZDHHC4, MTHFD1L, DCTD, SREK1, RPL37A, ZKSCAN3, MAP3K7, DPYSL2, ANKS6, L3HYPDH, WTAP, LPCAT1,
ECHDC1, PPP2R2A, SYNCRIP, GOPC, RPL11, FBXO30, STX2, ZBTB2, SNHG5, FBXL4, BCLAF1, PDSS2, MAP4K4, CCNDBP1, SNHG3, CAPZB, KLF13, PRPS2, DHX33, SCAF8, CDC50A, INTS13, PALS2, DISP2, CHMP4A,
HSD17B4, HSPA13, SF3B5, USP45, PHF3, NAB1, ETS2, DARS1, RPS6KA3, SACS, ARL6IP6, DPY19L1, PFDN4, SENP6, DCPH1, GLCE, CD96, AGPAT5, PABPC1L, TBP, IGSF9B, NPM1, MRPL18, SLC9A6, GSTP1,
IFT52, POSTN, RBM7, INO80D, MMGT1, TRMT11, RNGTT, OXTR, RAP2C, LOC100506548, ABCC4, ATF1, PMAIP1, ZNF292, SLC25A37, PSMB1, REV3L, TSLIG3B, AGPS, PPIL4, GTF2E2, SLC5A3, NSMCE3, NUP42, ARHGAP11A,
GBP1P1, PSMD8, NUP43, RCBTB2, RPL13, CNOT7, FGFR1OP2, PPP3CC, HDDC2, MTMR9, AKIRIN2, KPNB1, CRLF3, ZNF197, SUPT3H, TMEM181, ZNF770, OSBPL3, CRKL, PPP1R12A, STXBP1, HMGN4, RAB28, ARSK, FBXO7,
CCDC77, PKD2, MAPK8IP1, EPC2, VTA1, SLC60A2, CTNNBL1, MSANTD4, SEC63, SNHG28, CD320, TP53RK, MTO1, SNUPN, CEP57L1, TUBGCP6, LOC388692, EWSAT1, ILF3, G3BP1, TTC14, LDHAL6B, TUBE1, YWHAH, MAP3K4,
ENTPD4, ATP11B, LYRM4, NAP1L1, CCDC82, ZBTB24, CEP20, CCNC, CCDC150, TBPL1, WDR36, TCP1, PRNP, YWHAB, UBE2I, RPL13P5, PM20D2, HSD17B11, CCDC28A, RPS19, MRPS6, NHEJ1, GOLGA7, ORC3, CLK1,
LTV1, UXT, ATF2, SMIM20, BORCS7, STK4, HNRNPA1, THUMPD1, BCKDHB, PNISR, NXN, RBM39, NEK9, LEMD1, MT1M, ZNF280C, SLCO5A1, SREK1IP1, B3GLCT, HNRNPA3, MED21, KEAP1, PLEKHA3, PDE1A, SH2B3,
LYRM2, RMND1, PSMB4, HSF2, SH3KBP1, SLC25A3, PCNX4, CPNE1, VPS37A, PEX3, IPO5, FRY-AS1, RPS24, UBFD1, ZCCHC4, C2orf69, GABPA, IL4, ZBTB18, ADGRL4, APLF, STX7, ADPGK, ASB1, MRPL44,
ABHD17C, UBE2J1, EEF2, HDAC2, MORF4L2, ATP11A, CDC40, PHF6, ULBP3, C16orf95, RPL15, RBM3, ADA, SNX3, EIF3D, MTX2, PAK1, HTATSF1, TSPAN3, RNF215, UBE4B, ZUP1, TAB2, ERI1, HNRNPDL,
ZFYVE9, HSPA5, CDC27, MEF2A, FMNL3, RARS2, PITPNB, PARP11, RPS3, LSM14A, ANKRD31, LYSMD2, CASP8AP2, TBC1D2B, EFHD2, SLC38A4, TTPAL, RLIM, BLMH, MAPK6, MTREX, LONRF1, VGF, SRSF8, LRAT,
TMEM35B, DOK1, MTMR10, PGAP1, AP4E1, HPRT1, ADD3, DNAJB4, SARS2, PCGEM1, PKIG, LINC00445, WRN, CALHM6, CSNK1E, CEP164, AEBP2
